# MOXIFLOXACIN

Organism: Homo sapiens
Source: DGIdb

Targets (4):
- CCL18 (C-C motif chemokine ligand 18): inhibitor; ChEMBL
- G6PD (glucose-6-phosphate dehydrogenase): PharmGKB
- UGT1A1 (UDP glucuronosyltransferase family 1 member A1): PharmGKB
- KCNH2 (potassium voltage-gated channel subfamily H member 2): NCI, PharmGKB
